# branched-chain amino acid catabolic process

Organism: Caenorhabditis elegans
Source: Gene Ontology annotations
Aspect: biological process
Evidence codes: IBA biological aspect of ancestor; IEA electronic annotation

The chemical reactions and pathways resulting in the breakdown of amino acids containing a branched carbon skeleton, comprising isoleucine, leucine and valine.

Genes annotated directly (5):
- bcat-1 (Branched-chain-amino-acid aminotransferase, cytosolic): involved in, IEA
- bckd-1A (2-oxoisovalerate dehydrogenase subunit alpha;2-oxoisovalerate dehydrogenase subunit alpha, mitochondrial): involved in, IBA
- bckd-1B (2-oxoisovalerate dehydrogenase subunit beta, mitochondrial): involved in, IBA
- F13G3.7 (SLC (SoLute Carrier) homolog): involved in, IEA
- Y43C5B.3 (SLC (SoLute Carrier) homolog): involved in, IEA

Further genes annotated to more specific terms (9):
alh-8, Y44A6D.5, hach-1, mccc-2, mccc-1, acdh-6, B0250.5, ivd-1, Y71G12B.10

Identifier: GO:0009083
Synonyms: branched chain family amino acid breakdown; branched chain family amino acid catabolic process; branched chain family amino acid catabolism; branched chain family amino acid degradation
Parent terms: is a amino acid catabolic process; is a branched-chain amino acid metabolic process; is a carboxylic acid catabolic process
Child terms with annotated genes: L-isoleucine catabolic process (2); L-leucine catabolic process (6); L-valine catabolic process (5)
